Organism: Homo sapiens
Source: Enrichr library PFOCR Pathways 2023
Set type: genes read from a pathway figure of a published paper
Resource: https://pfocr.wikipathways.org/

Genes (44):
ADCYAP1R1 ASAH2 B4GALT6 CCL27 CCL27B CHAT CNR1 CREM CYP46A1 DEFB114 DRD2 EMCN FLNB FUT4 GAP43 GFRA2 GM13306 GMFG GMFG-PS GNAI1 GRIA4 GRM1 GRM4 GRM8 KLB
MAG MAK MMD NTF3 NTRK2 OPRD1 PARG PEBP4 PER2 PRKG1 RASGRP4 REL RHEB SHE SLC30A3 TRPC3 TRPM4 VTCN1 ZDHHC8

Set: PMC6689252 F6
Study: PMC6689252
